# hemoglobin biosynthetic process

Organism: Macaca mulatta
Source: Gene Ontology annotations
Aspect: biological process
Evidence codes: IBA biological aspect of ancestor; IEA electronic annotation

The chemical reactions and pathways resulting in the formation of hemoglobin, an oxygen carrying, conjugated protein containing four heme groups and globin.

Genes annotated directly (4):
- INHBA (inhibin subunit beta A): involved in, IEA
- INHA (inhibin subunit alpha): involved in, IEA
- ALAS2 (5'-aminolevulinate synthase 2): involved in, IBA
- ALAS1 (5'-aminolevulinate synthase 1): involved in, IBA

Identifier: GO:0042541
Synonyms: haemoglobin biosynthesis; haemoglobin biosynthetic process; hemoglobin anabolism; hemoglobin biosynthesis; hemoglobin formation; hemoglobin synthesis
Parent terms: is a macromolecule biosynthetic process; is a hemoglobin metabolic process
